ZNF678 (zinc finger protein 678)
Homo sapiens, ChEA3 tissue library, retina

Content: genes co-expressed with the factor in samples of this tissue

Co-expressed genes (300):
N4BP2 ZNF141 CENPC LCORL ZMYM2 ATAD2B STXBP5L RBM12B PTBP2 AKT3 ANKRD26 RFX3 ZSCAN23 ZNF638 PAPOLG ZNF292 ZNF644 ZNF138 ATM ERCC6L2 BDP1 LCOR CEP97 RIF1 TTC21B
ZBTB37 CAND1 RASGEF1B CNTRL ZNF451 GPATCH2 PHIP MPHOSPH9 ANGEL2 NHLRC2 PCM1 ACVR2A ZNF660 SLCO5A1 CHD7 AC092835.2 MTCL3 CEP295 TBL1XR1 PLCL2 ALG10 KIAA1958 MATR3 RP11-213G2.3 ANKRD36C
CPSF6 TMEM170B HADHAP1 ADGRB3 POU2F1 NFXL1 KIAA1586 SP4 ZDHHC21 SPAST PHF14 RP11-33B1.1 ZGRF1 TRDMT1 ZNF518A ZSCAN12 STAG1 ARMC8 ZBTB10 WDR33 KCNA3 FRYL ZNF484 PMS1 SUGT1
KBTBD6 CNOT6L QTMAN SP3 YAF2 DENND1B CCDC138 CREB1 ZNF107 THAP9 ANKRD36 ADGRV1 GUCY1A2 CNTLN TET1 ZNF354C TAS2R64P ACVR2B BIRC6 ANKRD20A2P MAP3K4 ZNF197 PCDHA3 PDS5B ZNF454
TRIM33 DCAF16 CDH12P2 SEC22A FZD3 NAA16 DST CEP350 ATF7IP NSUN6 CHD1 TMEM161B LARP1B TRIM13 AC006042.8 RP11-1023L17.1 CSRNP3 PCF11 TAS2R14 TAF13P2 ZNF670 USP37 MTX3 PTPN4 RC3H1
TPR ZNF718 MTF2 OSGEPL1 TOP2B ZBTB44 TUBA5P PDIK1L CLHC1 SECISBP2 SNX13 TTLL7 TAS2R20 PGAP1 FAM184A KDM5A TUT4 AF131215.1 HMBOX1 KRIT1 ARHGEF33 XRN1 PSPC1 RAB39A MEIS1
DCP2 ANKRD31 AC159540.14 NAA35 BTG1P1 SRSF12 ZNF184 GUSBP2 CCNT2 GUSBP9 GPR22 P2RY1 THUMPD2 UBR5 PCDHA5 ZNF654 CEP85L RBBP4 NECAP1P2 AC125232.1 EPC2 GUF1 KIF27 SSBP2 RSBN1
AMER2 COP1 PHF20L1 BAZ2B TTC23L SPICE1 KLHL23 RGS22 NDUFAF7 AC092881.1 WDFY3 RP11-74E24.2 NRXN1 FAM185A ZNF250 PTAR1 FOXN2 CEP162 NIPBL GAPDHP42 ARID4B ARL5B TAS2R19 ACTG1P18 GADD45G
SEPSECS BARD1 ZNF214 BCL11A H2BC3 CASD1 PURG SNAPC3 CD207 LRP6 MED13L RANBP2 ZNF124 DEUP1 PHF3 MON2 SACS NSUN3 ZEB1 DPY19L2 ZNF33B HNRNPU TAS2R15P FUT9 NBEA
CDKAL1 PSAPL1 PBX1 HINT1P2 RMDN2 SHPRH ZNF608 ZNF732 THSD7A RP4-777O23.3 CXCR6 STRBP SKIL ZNF704 EMSY KRT18P6 GLCCI1 RP3-403A15.5 CEP290 GPRIN3 ZNF879 NR2C2 FAM117B FARP2 PRR4
RADIL HAUS3 TADA1 TAS2R13 RP11-673D15.7 PPP1R9A RCOR3 ANGPTL1 QSER1 SMARCAD1 CBR4 ZBTB41 PHB1P4 ZNF572 N4BP2L2 USP34 ANKRD18EP RP11-10G15.4 KANSL1L SCYL3 TAS2R31 RP11-311B14.1 CNOT2 AC007256.5 TAS2R46
RP11-606P2.1 C10orf105 ADGRL3 HFM1 RP11-568G11.4 RP11-486G15.1 NPAT RP11-263K4.1 KRT18P63 TAS2R30 RIMKLBP2 BCLAF1 ZNF669 AFG2A INTS8 WDR35 ZNF721 INO80D GCFC2 ZBED8 SLC38A9 ZBTB11 RLF SPATA1 ZNF736
